Organism: Mus musculus
Source: miEAA, miRPathDB GO Biological process mature

microRNAs (3):
- mmu-miR-196b-5p
- mmu-miR-3080-3p
- mmu-miR-222-3p

microRNA set: peptide metabolic process
